Organism: Mus musculus
Source: Enrichr library MGI Mammalian Phenotype 2017
Set type: genes associated with a phenotype

Genes (23):
- Cd47 (CD47 antigen (Rh-related antigen, integrin-associated signal transducer))
- Traf6 (TNF receptor-associated factor 6)
- Tmem64 (transmembrane protein 64)
- Csf1 (colony stimulating factor 1 (macrophage))
- Tyrobp (TYRO protein tyrosine kinase binding protein)
- Lrrk1 (leucine-rich repeat kinase 1)
- Gpr65 (G-protein coupled receptor 65)
- Hivep3 (human immunodeficiency virus type I enhancer binding protein 3)
- Il20ra (interleukin 20 receptor, alpha)
- Thra (thyroid hormone receptor alpha)
- Adrb2 (adrenergic receptor, beta 2)
- Ager (advanced glycosylation end product-specific receptor)
- Spp1 (secreted phosphoprotein 1)
- Clcn7 (chloride channel, voltage-sensitive 7)
- Esrra (estrogen related receptor, alpha)
- Phex (phosphate regulating endopeptidase homolog, X-linked)
- Atp6v0d2 (ATPase, H+ transporting, lysosomal V0 subunit D2)
- Tnfsf11 (tumor necrosis factor (ligand) superfamily, member 11)
- Cd68 (CD68 antigen)
- Gab2 (growth factor receptor bound protein 2-associated protein 2)
- Farp2 (FERM, RhoGEF and pleckstrin domain protein 2)
- Syk (spleen tyrosine kinase)
- Lrp5 (low density lipoprotein receptor-related protein 5)

Set: MP:0004993 decreased bone resorption
